MP:0004190 abnormal direction of embryo turning
Mus musculus, Enrichr library MGI Mammalian Phenotype 2017

Set type: genes associated with a phenotype

Genes (10):
Rfx3, Pkd1l1, Invs, Ift57, Dll1, Pkd2, Tbx6, Wdr35, Smo, Cfc1
